Compound: (R)-PIA
Species: Homo sapiens
Database: DGIdb

Targets (8):
- AVPR1B (arginine vasopressin receptor 1B): DTC
- ADORA3 (adenosine A3 receptor): agonist; GuideToPharmacology
- ADORA2B (adenosine A2b receptor): agonist; GuideToPharmacology
- RXFP1 (relaxin family peptide receptor 1): DTC
- ADORA2A (adenosine A2a receptor): agonist; GuideToPharmacology
- SLC5A7 (solute carrier family 5 member 7): DTC
- ADORA1 (adenosine A1 receptor): agonist; GuideToPharmacology
- ATAD5 (ATPase family AAA domain containing 5): DTC
